Organism: Homo sapiens
Source: DGIdb

Targets (13):
- CDK1 (cyclin dependent kinase 1): inhibitor; GuideToPharmacology
- CHEK1 (checkpoint kinase 1): inhibitor; GuideToPharmacology
- CHEK2 (checkpoint kinase 2): inhibitor; GuideToPharmacology
- GSK3B (glycogen synthase kinase 3 beta): inhibitor; GuideToPharmacology
- LCK (LCK proto-oncogene, Src family tyrosine kinase): inhibitor; GuideToPharmacology
- MAPK14 (mitogen-activated protein kinase 14): inhibitor; GuideToPharmacology
- MARK1 (microtubule affinity regulating kinase 1): inhibitor; GuideToPharmacology
- PDPK1 (3-phosphoinositide dependent protein kinase 1): inhibitor; GuideToPharmacology
- PRKCA (protein kinase C alpha): inhibitor; GuideToPharmacology
- PRKCB (protein kinase C beta): inhibitor; GuideToPharmacology
- PRKCD (protein kinase C delta): inhibitor; GuideToPharmacology
- PRKCE (protein kinase C epsilon): inhibitor; GuideToPharmacology
- PRKCG (protein kinase C gamma): inhibitor; GuideToPharmacology

Compound: 7-HYDROXYSTAUROSPORINE
